# entry into G0 (stationary phase): increased

Organism: Saccharomyces cerevisiae S288C
Source: Saccharomyces Genome Database phenotype annotations

Entry of cells into the G0 or stationary phase of the mitotic cell cycle, where they enter a quiescent state.

Genes whose perturbation gives this phenotype (4):
- CTA1 (catalase A): null, classical genetics PMID:21076178
- CTT1 (catalase T): null, classical genetics PMID:21076178
- SCH9 (serine/threonine protein kinase SCH9): null, classical genetics PMID:21076178
- TOR1 (phosphatidylinositol kinase-related protein kinase TOR1): null, classical genetics PMID:21076178
